GO term: zinc:bicarbonate symporter activity
Species: Gallus gallus
Database: Gene Ontology annotations
Description: Enables the transfer of a solute or solutes from one side of a membrane to the other according to the reaction: zinc(out) + HCO3-(out) = zinc(in) + HCO3-(in).
Identifier: GO:0140412
Synonyms: zinc:hydrogencarbonate symporter activity
Parent terms: is a zinc ion transmembrane transporter activity; is a monoatomic cation:bicarbonate symporter activity
Aspect: molecular function
Evidence codes: IEA electronic annotation

Genes annotated directly (1):
- SLC39A8 (solute carrier family 39 member 8): enables, IEA
